Relations of Homo sapiens GBP1 in curated interaction databases, through Pathway Commons

GBP1 interacts with AFM (IntAct/BioGRID) [PMID 28514442, 33961781]; ALG3 (IntAct) [PMID 29547901]; ATG5 (BioGRID) [PMID 33024031]; ATP5F1B (BioGRID) [PMID 22863883]; BMI1 (IntAct/BioGRID) [PMID 34316702]; CAB39L (BioGRID) [PMID 33961781]; CDK5 (BioGRID) [PMID 22939629]; CFTR (IntAct) [PMID 29924966]; CTNNA3 (BioGRID) [PMID 33961781]; DTD2 (BioGRID) [PMID 35831314]; ESR1 (IntAct/BioGRID) [PMID 28514442, 33961781]; FAHD2B (BioGRID) [PMID 33961781]; FERMT2 (BioGRID) [PMID 22863883]; FNTA (HPRD) [PMID 8830800]; FNTB (HPRD) [PMID 8830800]; GAPDH (BioGRID) [PMID 22863883]; GBP2 (IntAct/BioGRID) [PMID 21151871, 28514442, 33961781]; GBP3 (IntAct/BioGRID) [PMID 21151871, 28514442, 33961781]; GBP4 (IntAct) [PMID 21151871]; GBP5 (IntAct/BioGRID) [PMID 21151871, 28514442, 33961781]; GCFC2 (BioGRID) [PMID 33961781]; GNB2 (IntAct/BioGRID) [PMID 28514442]; IKBKG (IntAct) [PMID 20010814]; ISG15 (BioGRID) [PMID 16009940]; KCTD10 (BioGRID) [PMID 31280863].
GBP1 interacts with MAPKAPK2 (BioGRID) [PMID 35831314]; MBNL1 (BioGRID) [PMID 33961781]; METAP2 (BioGRID) [PMID 22863883]; NPEPPS (BioGRID) [PMID 22863883]; PPP1CC (BioGRID) [PMID 22863883]; RNF31 (IntAct/BioGRID) [PMID 28514442, 33961781]; SOST (BioGRID) [PMID 22206666]; SP1 (BioGRID) [PMID 22266860]; SSUH2 (BioGRID) [PMID 33961781]; STK38 (BioGRID) [PMID 35831314]; TKFC (BioGRID) [PMID 22863883]; TNIP1 (IntAct) [PMID 20010814]; TRIM67 (BioGRID) [PMID 36215168]; TYW3 (BioGRID) [PMID 33961781]; U2AF2 (BioGRID) [PMID 26641092]; UBC (IntAct) [PMID 18997778]; UBE2D2 (IntAct) [PMID 18997778]; UTP6 (IntAct/BioGRID) [PMID 28514442, 33961781]; ZNF317 (BioGRID) [PMID 33961781]; ZRANB1 (BioGRID) [PMID 35944360].